# PTDSS1

Organism: Homo sapiens
Source: miEAA, miRTarBase mature

microRNAs (11):
hsa-miR-1229-3p, hsa-miR-1304-3p, hsa-miR-4643, hsa-miR-4659a-3p, hsa-miR-4659b-3p, hsa-miR-466, hsa-miR-4789-3p, hsa-miR-627-3p, hsa-miR-6875-3p, hsa-miR-877-5p, hsa-miR-942-5p
